Organism: Homo sapiens
Source: Rat Genome Database disease ontology annotations
Evidence codes: EXP inferred from experiment; IAGP association of genotype and phenotype; ISS sequence or structural similarity

Genes annotated directly (1):
- AGA (aspartylglucosaminidase): EXP from CTD; IAGP from ClinVar; IAGP from OMIM; 11 more

Disease: aspartylglucosaminuria
A lysosomal storage disease that is characterized by delayed speech at 2-3 years of age, has material basis in mutations in the AGA gene that result in the absence or shortage of the aspartylglucosaminidase enzyme in lysosomes, preventing the normal breakdown of glycoproteins.
Identifier: DOID:0050461
Synonyms: AGA deficiencies; AGA deficiency; AGU; aspartylglucosamidase (AGA) deficiency; aspartylglucosamidase deficiencies; aspartylglucosamidase deficiency
Parent terms: is a lysosomal storage disease
